# Rhizomelic chondrodysplasia punctata type 1 ORPHA:309789

Organism: Homo sapiens
Source: Enrichr library Orphanet Augmented 2021
Set type: genes associated with a disease
Resource: http://www.orphadata.org/

Genes (101):
- DPM1 (dolichyl-phosphate mannosyltransferase subunit 1, catalytic)
- TIMM23 (translocase of inner mitochondrial membrane 23)
- HIBADH (3-hydroxyisobutyrate dehydrogenase)
- COQ3 (coenzyme Q3, methyltransferase)
- PEX3 (peroxisomal biogenesis factor 3)
- MAIP1 (matrix AAA peptidase interacting protein 1)
- STOML2 (stomatin like 2)
- DCUN1D5 (defective in cullin neddylation 1 domain containing 5)
- NDUFS3 (NADH:ubiquinone oxidoreductase core subunit S3)
- RDH14 (retinol dehydrogenase 14)
- DLD (dihydrolipoamide dehydrogenase)
- MRPL58 (mitochondrial ribosomal protein L58)
- TRMT10A (tRNA methyltransferase 10A)
- FH (fumarate hydratase)
- MRPL21 (mitochondrial ribosomal protein L21)
- ALG5 (ALG5 dolichyl-phosphate beta-glucosyltransferase)
- MRPL15 (mitochondrial ribosomal protein L15)
- RTN4IP1 (reticulon 4 interacting protein 1)
- CENPQ (centromere protein Q)
- TXNDC17 (thioredoxin domain containing 17)
- LRRC42 (leucine rich repeat containing 42)
- MTCH2 (mitochondrial carrier 2)
- GGCT (gamma-glutamylcyclotransferase)
- NAA20 (N-alpha-acetyltransferase 20, NatB catalytic subunit)
- ATP5PB (ATP synthase peripheral stalk-membrane subunit b)
- SDHB (succinate dehydrogenase complex iron sulfur subunit B)
- PARL (presenilin associated rhomboid like)
- PDSS2 (decaprenyl diphosphate synthase subunit 2)
- PDCD2L (programmed cell death 2 like)
- PSMG1 (proteasome assembly chaperone 1)
- POMP (proteasome maturation protein)
- PEX7 (peroxisomal biogenesis factor 7)
- UQCRFS1 (ubiquinol-cytochrome c reductase, Rieske iron-sulfur polypeptide 1)
- TMEM126A (transmembrane protein 126A)
- SFXN4 (sideroflexin 4)
- MRPS35 (mitochondrial ribosomal protein S35)
- SMIM20 (small integral membrane protein 20)
- MTERF3 (mitochondrial transcription termination factor 3)
- CENPS (centromere protein S)
- TFB2M (transcription factor B2, mitochondrial)
- C1QBP (complement C1q binding protein)
- DPY30 (dpy-30 histone methyltransferase complex regulatory subunit)
- IARS2 (isoleucyl-tRNA synthetase 2, mitochondrial)
- NDUFAF1 (NADH:ubiquinone oxidoreductase complex assembly factor 1)
- MRPL47 (mitochondrial ribosomal protein L47)
- COQ2 (coenzyme Q2, polyprenyltransferase)
- TACO1 (translational activator of cytochrome c oxidase I)
- PSMC2 (proteasome 26S subunit, ATPase 2)
- NTAQ1 (N-terminal glutamine amidase 1)
- RPL26L1 (ribosomal protein L26 like 1)
- CHCHD1 (coiled-coil-helix-coiled-coil-helix domain containing 1)
- DRG1 (developmentally regulated GTP binding protein 1)
- UCHL3 (ubiquitin C-terminal hydrolase L3)
- YEATS4 (YEATS domain containing 4)
- GPN3 (GPN-loop GTPase 3)
- PRDX4 (peroxiredoxin 4)
- GLRX2 (glutaredoxin 2)
- OXSM (3-oxoacyl-ACP synthase, mitochondrial)
- MMADHC (metabolism of cobalamin associated D)
- NDUFB3 (NADH:ubiquinone oxidoreductase subunit B3)
- UQCRQ (ubiquinol-cytochrome c reductase complex III subunit VII)
- CMAS (cytidine monophosphate N-acetylneuraminic acid synthetase)
- ATP5F1C (ATP synthase F1 subunit gamma)
- AVEN (apoptosis and caspase activation inhibitor)
- METTL5 (methyltransferase 5, N6-adenosine)
- APTX (aprataxin)
- GLO1 (glyoxalase I)
- HPF1 (histone PARylation factor 1)
- MIPEP (mitochondrial intermediate peptidase)
- COX7A2 (cytochrome c oxidase subunit 7A2)
- MRPL39 (mitochondrial ribosomal protein L39)
- KRT10-AS1 (KRT10 antisense RNA 1)
- MRPL13 (mitochondrial ribosomal protein L13)
- DLAT (dihydrolipoamide S-acetyltransferase)
- COX5A (cytochrome c oxidase subunit 5A)
- RPP40 (ribonuclease P/MRP subunit p40)
- EEF1AKMT1 (EEF1A lysine methyltransferase 1)
- HINT2 (histidine triad nucleotide binding protein 2)
- NDUFAB1 (NADH:ubiquinone oxidoreductase subunit AB1)
- TMEM14C (transmembrane protein 14C)
- NDUFA8 (NADH:ubiquinone oxidoreductase subunit A8)
- MRPL40 (mitochondrial ribosomal protein L40)
- PRELID3B (PRELI domain containing 3B)
- HCCS (holocytochrome c synthase)
- SF3B6 (splicing factor 3b subunit 6)
- RWDD4 (RWD domain containing 4)
- MORN2 (MORN repeat containing 2)
- TRMT10C (tRNA methyltransferase 10C, mitochondrial RNase P subunit)
- MRPL51 (mitochondrial ribosomal protein L51)
- PSMD14 (proteasome 26S subunit, non-ATPase 14)
- MRPL45 (mitochondrial ribosomal protein L45)
- AIFM1 (apoptosis inducing factor mitochondria associated 1)
- SLC25A3 (solute carrier family 25 member 3)
- MTX2 (metaxin 2)
- COQ5 (coenzyme Q5, methyltransferase)
- SMIM30 (small integral membrane protein 30)
- NDUFAF2 (NADH:ubiquinone oxidoreductase complex assembly factor 2)
- SNRPE (small nuclear ribonucleoprotein polypeptide E)
- MRPL1 (mitochondrial ribosomal protein L1)
- NSDHL (NAD(P) dependent 3-beta-hydroxysteroid dehydrogenase NSDHL)
- LACTB2 (lactamase beta 2)
